Gene list: G protein signaling
Species: Homo sapiens
Database: Harmonizome dataset WikiPathways Pathways 2024
Link: https://www.wikipathways.org/pathways/WP35.html
Set type: pathway
Association: protein-pathway associations from curated pathways
Measurement: association by literature curation

Genes (91):
- ADCY1 (adenylate cyclase 1)
- ADCY2 (adenylate cyclase 2)
- ADCY3 (adenylate cyclase 3)
- ADCY4 (adenylate cyclase 4)
- ADCY5 (adenylate cyclase 5)
- ADCY6 (adenylate cyclase 6)
- ADCY7 (adenylate cyclase 7)
- ADCY8 (adenylate cyclase 8)
- ADCY9 (adenylate cyclase 9)
- AKAP1 (A-kinase anchoring protein 1)
- AKAP10 (A-kinase anchoring protein 10)
- AKAP11 (A-kinase anchoring protein 11)
- AKAP12 (A-kinase anchoring protein 12)
- AKAP13 (A-kinase anchoring protein 13)
- AKAP3 (A-kinase anchoring protein 3)
- AKAP4 (A-kinase anchoring protein 4)
- AKAP5 (A-kinase anchoring protein 5)
- AKAP6 (A-kinase anchoring protein 6)
- AKAP7 (A-kinase anchoring protein 7)
- AKAP8 (A-kinase anchoring protein 8)
- AKAP9 (A-kinase anchoring protein 9)
- ARHGEF1 (Rho guanine nucleotide exchange factor 1)
- CALM1 (calmodulin 1)
- GNA11 (G protein subunit alpha 11)
- GNA12 (G protein subunit alpha 12)
- GNA13 (G protein subunit alpha 13)
- GNA14 (G protein subunit alpha 14)
- GNA15 (G protein subunit alpha 15)
- GNAI1 (G protein subunit alpha i1)
- GNAI2 (G protein subunit alpha i2)
- GNAI3 (G protein subunit alpha i3)
- GNAL (G protein subunit alpha L)
- GNAO1 (G protein subunit alpha o1)
- GNAQ (G protein subunit alpha q)
- GNAS (GNAS complex locus)
- GNAZ (G protein subunit alpha z)
- GNB1 (G protein subunit beta 1)
- GNB2 (G protein subunit beta 2)
- GNB3 (G protein subunit beta 3)
- GNB5 (G protein subunit beta 5)
- GNG10 (G protein subunit gamma 10)
- GNG11 (G protein subunit gamma 11)
- GNG12 (G protein subunit gamma 12)
- GNG13 (G protein subunit gamma 13)
- GNG3 (G protein subunit gamma 3)
- GNG4 (G protein subunit gamma 4)
- GNG5 (G protein subunit gamma 5)
- GNG7 (G protein subunit gamma 7)
- GNG8 (G protein subunit gamma 8)
- GNGT1 (G protein subunit gamma transducin 1)
- GNGT2 (G protein subunit gamma transducin 2)
- HRAS (HRas proto-oncogene, GTPase)
- ITPR1 (inositol 1,4,5-trisphosphate receptor type 1)
- KCNJ3 (potassium inwardly rectifying channel subfamily J member 3)
- KRAS (KRas proto-oncogene, GTPase)
- NRAS (NRAS proto-oncogene, GTPase)
- PDE1A (phosphodiesterase 1A)
- PDE1B (phosphodiesterase 1B)
- PDE1C (phosphodiesterase 1C)
- PDE4A (phosphodiesterase 4A)
- PDE4B (phosphodiesterase 4B)
- PDE4C (phosphodiesterase 4C)
- PDE4D (phosphodiesterase 4D)
- PDE7A (phosphodiesterase 7A)
- PDE7B (phosphodiesterase 7B)
- PDE8A (phosphodiesterase 8A)
- PDE8B (phosphodiesterase 8B)
- PLCB3 (phospholipase C beta 3)
- PPP3CA (protein phosphatase 3 catalytic subunit alpha)
- PPP3CC (protein phosphatase 3 catalytic subunit gamma)
- PRKACA (protein kinase cAMP-activated catalytic subunit alpha)
- PRKACB (protein kinase cAMP-activated catalytic subunit beta)
- PRKACG (protein kinase cAMP-activated catalytic subunit gamma)
- PRKAR1A (protein kinase cAMP-dependent type I regulatory subunit alpha)
- PRKAR1B (protein kinase cAMP-dependent type I regulatory subunit beta)
- PRKAR2A (protein kinase cAMP-dependent type II regulatory subunit alpha)
- PRKAR2B (protein kinase cAMP-dependent type II regulatory subunit beta)
- PRKCA (protein kinase C alpha)
- PRKCB (protein kinase C beta)
- PRKCD (protein kinase C delta)
- PRKCE (protein kinase C epsilon)
- PRKCG (protein kinase C gamma)
- PRKCH (protein kinase C eta)
- PRKCI (protein kinase C iota)
- PRKCQ (protein kinase C theta)
- PRKCZ (protein kinase C zeta)
- PRKD1 (protein kinase D1)
- PRKD3 (protein kinase D3)
- RHOA (ras homolog family member A)
- RRAS (RAS related)
- SLC9A1 (solute carrier family 9 member A1)
